Organism: Homo sapiens
Source: Harmonizome dataset DISEASES Text-mining Gene-Disease Association Evidence Scores
Set type: disease
Association: gene-disease associations from automated text-mining of biomedical literature
Measurement: association by text-mining

Genes (85):
MLN MLNR GHRL PHF20 PIGP SPAG7 GHSR HTR3A CCK INS HTR4 ATP4A ATP12A MIOS MBOAT4 OAZ1 MRC1 PPY GAST ANO1 MYO5A GCLM PYY GCLC HMOX1
DRD3 WTIP ADGRE1 MAGEA6 NPY5R DRD2 GPR55 CCKAR HSD17B6 SP8 SP9 TH DPP6 CHAT SP6 UCN3 UCN2 KCNH2 NCS1 GCG ADRA1B SST MYLK ADRA1D PSMB4
GCH1 ARG2 SMTN SEPTIN2 KCNN3 AKR7A2 FOS ALB PPP1R14A TPH1 IFITM1 ACRV1 KCNE2 PTK7 ROCK2 SIX5 HTR1A TAC1 B3GAT2 AGRP DLL1 NPR1 GUCY2C ACHE CYP3A4
OXTR NPS IGLV2-14 NPPC HMOX2 CYP2D7 AGL CYP2D6 KCNE1 IGKV1-17

Set: gastroparesis
